cbt (cabut)
Drosophila melanogaster, TFLink, small-scale evidence

Targets (2):
- en (engrailed): chromatin immunoprecipitation assay,electrophoretic mobility shift assay [GTRD,REDfly]; electrophoretic mobility shift assay [REDfly]; PMID 16155187, 20965965, 27924024
- Ubx (Ultrabithorax): electrophoretic mobility shift assay [REDfly]; PMID 16155187, 20965965
